Set: MET human kinase ARCHS4 coexpression
Species: Homo sapiens
Database: Enrichr library ARCHS4 Kinases Coexp
Set type: genes whose expression correlates most with the named gene across public RNA-seq samples
Resource: http://amp.pharm.mssm.edu/archs4

Genes (299):
ABCC3, AC090094.1, ACTN1, ACTN4, ADAM15, ADAM9, ADGRF4, ADGRG6, AGRN, AHCTF1, AHNAK, AHNAK2, AHR, AJUBA, AKAP12, ALCAM, ALDH1A3, ALDH3A2, AMIGO2, AMOTL2, ANLN, ANO6, ANXA1, ANXA2, ANXA3,
ANXA5, AP1S1, AP2B1, APLP2, ARFGEF2, ARHGAP29, ARHGEF12, ARHGEF28, ARHGEF34P, ARPC1A, ARSJ, ASAP2, ASPH, ATP13A3, B3GNT3, BACE2, BAIAP2L1, BCAR1, BCAR3, BLTP2, BMAL2, BPNT2, CALR, CALU, CANX,
CAPN2, CAST, CAV1, CAV2, CAVIN1, CCDC47, CCND1, CCT5, CD109, CD151, CD55, CD59, CDC42BPB, CDCP1, CEP55, CERS2, CLDN1, CLPTM1L, CLTC, CLUH, CNOT12, COL17A1, COL7A1, CPD, CPS1,
CRIM1, CRTAP, CTNNA1, CTNNAL1, CTNNB1, CTNND1, CYB5B, DAG1, DCBLD2, DKK1, DOCK1, DOCK9, DPY19L1, DSG2, DVL1, DYNC1H1, ECT2, EFR3A, EIF3B, EIF4G1, EPHA2, EPS8L2, EREG, ERRFI1, ESYT2,
ETF1, EVA1A, EXT1, EXT2, EZR, F2RL1, FAM120A, FAM3C, FAM3C2P, FAT1, FERMT1, FLII, FLNA, FLNB, FNDC3B, FOSL1, FRMD6, FSTL3, FTH1P15, FZD6, GALNT2, GANAB, GCN1, GIPC1, GJB3,
GNG12, GNPNAT1, GPD2, GPR87, GPRC5A, HDGF, HDLBP, HIF1A, HKDC1, HSP90B1, HSPA9, IARS2, ICMT, IL13RA1, INF2, IPO7, IQGAP1, IQGAP3, IRAK1, IRS1, ITGA2, ITGA3, ITGA6, ITGAV, ITGB1,
ITGB4, ITGB5, ITPR3, ITPRID2, ITPRIPL2, KDELR2, KIAA1671, KIF13A, KIF1C, KIRREL1, KITLG, KLF5, KPNB1, KRT7, KTN1, LAD1, LAMA3, LAMA5, LAMB1, LAMB3, LAMC1, LASP1, LDHA, LGALS3BP, LGR4,
LIMA1, LMAN1, LMNA, LMNB2, LMO7, LRP5, LRPPRC, LRRC59, MAL2, MCFD2, MGAT4B, MLEC, MPRIP, MPZL2, MST1R, MYH9, MYO1B, MYO1C, MYO1E, NCEH1, NCKAP1, NFE2L1, NIBAN2, NOMO1, NOTCH2,
NRP1, NSUN2, NT5E, OSMR, P4HB, PALM2AKAP2, PARP4, PDIA4, PDP1, PFKP, PHLDB2, PIP5K1A, PKM, PKP3, PLCB3, PLCD3, PLEC, PLEK2, PLOD2, PLXNB2, POFUT1, PRKDC, PRSS23, PSMD2, PTPN11,
PTPN14, PTPRK, PVR, PYGB, RAD23B, RAI14, RHOC, RIPK4, ROCK2, RPN1, RPS6KA4, RRBP1, S100A16, S100A6, SACK1G, SACK1H, SDC1, SDC4, SEC61A1, SEMA3C, SENP3, SEPTIN10, SGMS2, SH2D4A, SH3BP4,
SHC1, SLC38A2, SLC39A14, SLC39A7, SLC4A2, SLCO1B3, SLK, SMAD3, SMURF1, SMURF2, SPR, SPTBN1, SQSTM1, SSR3, STEAP3, SURF4, TARS1, TEAD1, TGFA, TINAGL1, TJP2, TM4SF1, TM9SF3, TMED7-TICAM2, TMOD3,
TNFRSF12A, TNFRSF21, TNPO1, TPD52L2, TRAM1, TRIO, TRNP1, TWF1, TXNRD1, UAP1, UBE2Z, UBE3C, UBQLN1, UGGT1, UHMK1, VANGL1, VCL, VDAC1, VEGFC, WWC1, YAP1, ZBTB45P2, ZDHHC5, ZFP91
